# PD085901

Organism: Homo sapiens
Source: Probes & Drugs

Targets (25):
- AKT1 (AKT serine/threonine kinase 1): biochemical pActivity 5.9
- PRKACA (protein kinase cAMP-activated catalytic subunit alpha): biochemical pActivity 6.9
- PRKCD (protein kinase C delta): biochemical pActivity 5.2
- PKN2 (protein kinase N2): biochemical pActivity 6.2
- PIM1 (Pim-1 proto-oncogene, serine/threonine kinase): biochemical pActivity 5.7
- PBK (PDZ binding kinase): biochemical pActivity 5.1
- PRKX (protein kinase cAMP-dependent X-linked catalytic subunit): biochemical pActivity 7.7
- CLK2 (CDC like kinase 2): biochemical pActivity 5.8
- GSK3A (glycogen synthase kinase 3 alpha): biochemical pActivity 5.5
- PRKG2 (protein kinase cGMP-dependent 2): biochemical pActivity 5.9
- GSK3B (glycogen synthase kinase 3 beta): biochemical pActivity 5.2
- ROCK1 (Rho associated coiled-coil containing protein kinase 1): biochemical pActivity 5.8
- PIM3 (Pim-3 proto-oncogene, serine/threonine kinase): biochemical pActivity 5.4
- CDC42BPA (CDC42 binding protein kinase alpha): biochemical pActivity 5.4
- PRKD2 (protein kinase D2): biochemical pActivity 5.3
- STK17A (serine/threonine kinase 17a): biochemical pActivity 5.7
- CLK4 (CDC like kinase 4): biochemical pActivity 6.4
- MAP4K4 (mitogen-activated protein kinase kinase kinase kinase 4): biochemical pActivity 5.3
- AKT3 (AKT serine/threonine kinase 3): biochemical pActivity 5.2
- DYRK1A (dual specificity tyrosine phosphorylation regulated kinase 1A): biochemical pActivity 6.1
- ROCK2 (Rho associated coiled-coil containing protein kinase 2): biochemical pActivity 6.8
- MKNK2 (MAPK interacting serine/threonine kinase 2): biochemical pActivity 5.9
- RPS6KA5 (ribosomal protein S6 kinase A5): biochemical pActivity 5.8
- PRKG1 (protein kinase cGMP-dependent 1): biochemical pActivity 7.1
- RPS6KB1 (ribosomal protein S6 kinase B1): biochemical pActivity 6.0
